Organism: Homo sapiens
Source: Enrichr library Jensen COMPARTMENTS
Set type: proteins located in a subcellular compartment
Resource: http://compartments.jensenlab.org/

Genes (18):
- ACP2 (acid phosphatase 2, lysosomal)
- ATP12A (ATPase H+/K+ transporting non-gastric alpha2 subunit)
- ATP4A (ATPase H+/K+ transporting subunit alpha)
- CTSA (cathepsin A)
- CTSB (cathepsin B)
- CTSD (cathepsin D)
- GAPDH (glyceraldehyde-3-phosphate dehydrogenase)
- GCNT1 (glucosaminyl (N-acetyl) transferase 1)
- GCNT2 (glucosaminyl (N-acetyl) transferase 2 (I blood group))
- GCNT4 (glucosaminyl (N-acetyl) transferase 4)
- GLB1 (galactosidase beta 1)
- IGF2R (insulin like growth factor 2 receptor)
- LAMP1 (lysosome associated membrane protein 1)
- M6PR (mannose-6-phosphate receptor, cation dependent)
- OGA (O-GlcNAcase)
- SCPEP1 (serine carboxypeptidase 1)
- TG (thyroglobulin)
- VWA1 (von Willebrand factor A domain containing 1)

Gene list: Lysosomal matrix
